Phenotype: Hyperthyroidism
Species: Homo sapiens
Database: Human Phenotype Ontology gene annotations
Description: An abnormality of thyroid physiology characterized by excessive secretion of the thyroid hormones thyroxine (i.e., T4) and/or 3,3',5-triiodo-L-thyronine zwitterion (i.e., triiodothyronine or T3).
Identifier: HP:0000836
Synonyms: Overactive thyroid
Parent terms: is a Abnormality of thyroid physiology
Child terms with annotated genes: Thyroid crisis (1); Thyrotoxicosis with diffuse goiter (7); Thyrotoxicosis with toxic multinodular goiter (3); Thyrotoxicosis with toxic single thyroid nodule (3)

Genes with this phenotype in their diseases (36):
- JMJD1C (jumonji domain containing 1C): 22q11.2 deletion syndrome (ORPHA:567, occasional)
- TBX1 (T-box transcription factor 1): 22q11.2 deletion syndrome (ORPHA:567, occasional)
- PTCRA (pre T cell antigen receptor alpha): immunodeficiency 126, susceptibility to (OMIM:620931, 1/1)
- ARVCF (ARVCF delta catenin family member): 22q11.2 deletion syndrome (ORPHA:567, occasional)
- HLA-DRB1 (major histocompatibility complex, class II, DR beta 1): Sarcoidosis (ORPHA:797, very rare)
- KEAP1 (kelch like ECH associated protein 1): Familial multinodular goiter (ORPHA:276399)
- CDH23 (cadherin related 23): TSH-secreting pituitary adenoma (ORPHA:91347, very frequent)
- GABRA3 (gamma-aminobutyric acid type A receptor subunit alpha3): Thyrotoxic periodic paralysis (ORPHA:79102, obligate)
- HIRA (histone cell cycle regulator): 22q11.2 deletion syndrome (ORPHA:567, occasional)
- THRB (thyroid hormone receptor beta): selective pituitary thyroid hormone resistance (OMIM:145650)
- RREB1 (ras responsive element binding protein 1): 22q11.2 deletion syndrome (ORPHA:567, occasional)
- COMT (catechol-O-methyltransferase): 22q11.2 deletion syndrome (ORPHA:567, occasional)
- MSTO1 (misato mitochondrial distribution and morphology regulator 1): mitochondrial myopathy-cerebellar ataxia-pigmentary retinopathy syndrome (OMIM:617675); Mitochondrial myopathy-cerebellar ataxia-pigmentary retinopathy syndrome (ORPHA:502423, frequent)
- KCNJ18 (potassium inwardly rectifying channel subfamily J member 18): thyrotoxic periodic paralysis, susceptibility to, 2 (OMIM:613239); Thyrotoxic periodic paralysis (ORPHA:79102, obligate)
- POLR3A (RNA polymerase III subunit A): Wiedemann-Rautenstrauch syndrome (ORPHA:3455, very rare)
- OSBPL2 (oxysterol binding protein like 2): dyschromatosis, ichthyosis, deafness, and atopic disease (OMIM:621400, 1/2)
- PIK3CA (phosphatidylinositol-4,5-bisphosphate 3-kinase catalytic subunit alpha): Cowden syndrome 5 (OMIM:615108)
- TSHR (thyroid stimulating hormone receptor): Familial gestational hyperthyroidism (ORPHA:99819, obligate); Familial hyperthyroidism due to mutations in TSH receptor (ORPHA:424, obligate); familial hyperthyroidism due to mutations in TSH receptor (OMIM:609152, 11/11); 1 more
- GNAS (GNAS complex locus): McCune-Albright syndrome (OMIM:174800, 1/1); McCune-Albright syndrome (ORPHA:562, frequent)
- FOXP3 (forkhead box P3): Immune dysregulation-polyendocrinopathy-enteropathy-X-linked syndrome (ORPHA:37042, very rare)
- SUGCT (succinyl-CoA:glutarate-CoA transferase): glutaric acidemia type 3 (OMIM:231690, occasional)
- SLC25A4 (solute carrier family 25 member 4): Autosomal dominant progressive external ophthalmoplegia (ORPHA:254892, very rare)
- SEC24C (SEC24 homolog C, COPII component): 22q11.2 deletion syndrome (ORPHA:567, occasional)
- FBXO22 (F-box protein 22): Tayoun-Maawali syndrome (OMIM:621184, 1/14)
- POLG2 (DNA polymerase gamma 2, accessory subunit): Autosomal dominant progressive external ophthalmoplegia (ORPHA:254892, very rare)
- DICER1 (dicer 1, ribonuclease III): Familial multinodular goiter (ORPHA:276399)
- KCNJ2 (potassium inwardly rectifying channel subfamily J member 2): Andersen-Tawil syndrome (OMIM:170390, 1/2)
- RRM2B (ribonucleotide reductase regulatory TP53 inducible subunit M2B): Autosomal dominant progressive external ophthalmoplegia (ORPHA:254892, very rare)
- UFD1 (ubiquitin recognition factor in ER associated degradation 1): 22q11.2 deletion syndrome (ORPHA:567, occasional)
- POLG (DNA polymerase gamma, catalytic subunit): Autosomal dominant progressive external ophthalmoplegia (ORPHA:254892, very rare)
- CACNA1S (calcium voltage-gated channel subunit alpha1 S): Thyrotoxic periodic paralysis (ORPHA:79102, obligate); Thyrotoxic Periodic Paralysis (OMIM:188580)
- TWNK (twinkle mtDNA helicase): Autosomal dominant progressive external ophthalmoplegia (ORPHA:254892, very rare)
- BTNL2 (butyrophilin like 2): Sarcoidosis (ORPHA:797, very rare)
- TBCK (TBC1 domain containing kinase): TBCK-related encephalopathy-severe hypotonia-craniofacial dysmorphism syndrome (ORPHA:488632, very rare)
- PTEN (phosphatase and tensin homolog): Cowden syndrome 1 (OMIM:158350)
- GP1BB (glycoprotein Ib platelet subunit beta): 22q11.2 deletion syndrome (ORPHA:567, occasional)

Further genes annotated to more specific terms (3):
AIRE, CLCNKB, SLC12A3
